negative regulation of programmed cell death
Homo sapiens, miEAA, miRPathDB GO Biological process mature

microRNAs (103):
hsa-let-7a-5p hsa-let-7c-3p hsa-let-7c-5p hsa-miR-1-3p hsa-miR-101-3p hsa-miR-106a-5p hsa-miR-1181 hsa-miR-124-3p hsa-miR-125a-5p hsa-miR-125b-5p hsa-miR-126-3p hsa-miR-127-3p hsa-miR-128-3p hsa-miR-133a-3p hsa-miR-133a-5p hsa-miR-133b hsa-miR-135a-5p hsa-miR-138-5p hsa-miR-139-5p hsa-miR-140-5p hsa-miR-141-3p hsa-miR-143-3p hsa-miR-145-5p hsa-miR-1469 hsa-miR-146a-5p
hsa-miR-148a-3p hsa-miR-149-5p hsa-miR-152-3p hsa-miR-153-3p hsa-miR-155-5p hsa-miR-15a-5p hsa-miR-15b-5p hsa-miR-16-5p hsa-miR-17-5p hsa-miR-181a-5p hsa-miR-181b-5p hsa-miR-181c-5p hsa-miR-182-5p hsa-miR-183-5p hsa-miR-185-5p hsa-miR-191-5p hsa-miR-195-5p hsa-miR-198 hsa-miR-199a-3p hsa-miR-199a-5p hsa-miR-200a-3p hsa-miR-200a-5p hsa-miR-200b-3p hsa-miR-200c-3p hsa-miR-203a-3p
hsa-miR-204-5p hsa-miR-205-5p hsa-miR-206 hsa-miR-21-5p hsa-miR-212-3p hsa-miR-214-3p hsa-miR-218-5p hsa-miR-22-3p hsa-miR-221-3p hsa-miR-222-3p hsa-miR-223-3p hsa-miR-23a-3p hsa-miR-23b-3p hsa-miR-26a-5p hsa-miR-27a-3p hsa-miR-27b-3p hsa-miR-29a-3p hsa-miR-29b-3p hsa-miR-29c-3p hsa-miR-30a-3p hsa-miR-30a-5p hsa-miR-30e-3p hsa-miR-31-5p hsa-miR-3175 hsa-miR-33a-5p
hsa-miR-33b-5p hsa-miR-34a-3p hsa-miR-34a-5p hsa-miR-3605-5p hsa-miR-3659 hsa-miR-376c-3p hsa-miR-410-3p hsa-miR-425-3p hsa-miR-429 hsa-miR-451a hsa-miR-4720-3p hsa-miR-487b-3p hsa-miR-491-5p hsa-miR-495-3p hsa-miR-497-5p hsa-miR-5003-5p hsa-miR-503-3p hsa-miR-518c-3p hsa-miR-543 hsa-miR-625-3p hsa-miR-663a hsa-miR-6740-5p hsa-miR-708-5p hsa-miR-744-5p hsa-miR-9-5p
hsa-miR-92a-1-5p hsa-miR-96-5p hsa-miR-98-5p
